microRNA set: GO0030010 establishment of cell polarity
Species: Rattus norvegicus
Database: miEAA, miRWalk GO mature

microRNAs (3):
- rno-miR-133b-3p
- rno-miR-320-3p
- rno-miR-378a-3p
